GO term: L-ascorbate:sodium symporter activity
Species: Bos taurus
Database: Gene Ontology annotations
Description: Enables the transfer of a solute or solutes from one side of a membrane to the other according to the reaction: L-ascorbate(out) + Na+(out) = L-ascorbate(in) + Na+(in).
Identifier: GO:0008520
Parent terms: is a organic acid:sodium symporter activity; is a carbohydrate:monoatomic cation symporter activity; is a monosaccharide transmembrane transporter activity; is a carboxylic acid transmembrane transporter activity
Aspect: molecular function
Evidence codes: IBA biological aspect of ancestor; IEA electronic annotation

Genes annotated directly (1):
- SLC23A2 (solute carrier family 23 member 2): enables, IBA; IEA
